hsa-miR-2110
Homo sapiens, Harmonizome dataset TargetScan Predicted Nonconserved microRNA Targets

microRNA 2110. microRNAs (miRNAs) are short (20-24 nt) non-coding RNAs that are involved in post-transcriptional regulation of gene expression in multicellular organisms by affecting both the stability and translation of mRNAs. miRNAs are transcribed by RNA polymerase II as part of capped and polyadenylated primary transcripts (pri-miRNAs) that can be either protein-coding or non-coding. The primary transcript is cleaved by the Drosha ribonuclease III enzyme to produce an approximately 70-nt stem-loop precursor miRNA (pre-miRNA), which is further cleaved by the cytoplasmic Dicer ribonuclease to generate the mature miRNA and antisense miRNA star (miRNA*) products. The mature miRNA is incorporated into a RNA-induced silencing complex (RISC), which recognizes target mRNAs through imperfect base pairing with the miRNA and most commonly results in translational inhibition or destabilization of the target mRNA. The RefSeq represents the predicted microRNA stem-loop. [provided by RefSeq, Sep 2009] (NCBI Entrez Gene Database, 100302224)

Link: http://www.targetscan.org/cgi-bin/targetscan/vert_70/targetscan.cgi?mirg=hsa-miR-2110
Set type: microRNA
Association: target gene-microRNA associations predicted using nonconserved miRNA seed sequences
Measurement: association by computational motif search

Genes (725):
CALCA, IDE, PLCG2, AMIGO1, SPRR4, DIRAS2, LOXHD1, FGFR1, IGF2BP3, RSAD2, TPD52L3, TFAP2C, TBC1D8B, ZBTB39, SMS, PSME1, NAALADL2, OSBPL6, TMEM144, SELP, YES1, SMIM19, ZNF750, SEPTIN14, ANKRD26,
THAP2, SERINC1, ZDHHC8, TNP1, C1QTNF3, NME8, CCL8, TSPAN7, CYREN, GBP3, APOL4, WNT5A, MMACHC, TNRC6A, BRAF, USP48, PURG, KIAA0825, TPH1, GRIK1, ENAM, STAG3L4, CD38, ANXA1, GSDMA,
NPFFR2, TMEM8B, PTP4A1, PRDM8, ARGFX, ZNF311, KLHL25, PRICKLE4, WDR3, ADHFE1, GPAT3, SPOCK3, CSRP3, HMGCLL1, FHIP2A, ZNF620, CABLES1, GYS2, TRA2A, TRIM25, CD69, IL6ST, WNT8B, PYGB, YY2,
COPZ2, TAF1, SUSD2, PHLDA3, WFDC12, CYRIA, CNDP1, AQP7, ARHGEF25, PSMD5, ORAI2, LTAP1, PNCK, NOP56, CYBB, CYYR1, RHBDD1, SLC38A1, GPR135, G3BP1, FCHSD1, STX18, CEP135, MTF2, PABIR1,
SLN, RNF187, MAOB, OSBPL1A, DYNAP, ACSL1, ARHGEF38, ENTHD1, TCAF2, SPATA12, PRH2, NRSN2, TSHR, SPIB, AFF3, OSBP, CNOT8, KAZALD1, CNTNAP3, PRKAB1, TPP1, CCDC137, SERPINB13, GABBR1, ITPRID1,
GJB3, IRAG1, HNRNPA1, PPM1N, NIBAN1, ASPH, WIPF1, CFAP418, POLR2K, KLHL20, PADI2, RPN2, PI4KB, CDRT4, IGSF1, PLEKHH1, GRIPAP1, MMS19, AMDHD1, GABRE, COPZ1, LIX1, POLDIP3, SCNN1A, RSPH6A,
MOCS1, RASSF4, HECTD3, KRT33B, TAT, ITSN1, KCNA1, FBF1, CSGALNACT1, RASSF3, INIP, EIF5B, RPH3A, TRIM40, FAM120A, SLC44A1, MOB4, OPN5, INSC, VCF2, HVCN1, KRT72, IGSF21, FZD8, PPP6C,
PSMD12, MIR646HG, ARAP1, SLC6A4, HDAC1, ZNF516, SNAPC4, VPS13D, MARCKSL1, PTPN1, SLC4A5, DCTN4, FPR3, PKNOX2, ZNF71, PTER, SLC4A10, QKI, AMMECR1, SETD4, UBL7, SPRY4, TCHH, AHR, PCSK6,
PHETA1, SIRPB1, TPRX1, ZNRF2, HSPE1-MOB4, CYP4Z1, TMEM69, HAO2, HMOX1, BTBD3, AQP1, DGKB, COLQ, PRCC, DPY19L4, DNAJA4, MED9, TRPC5OS, MCPH1, NFX1, RAD18, KHK, HLA-G, KCNC3, PSKH1,
ZDHHC14, SFRP2, SYN2, OTUB2, CMBL, DENND5B, TRIM10, S100A14, S1PR3, GSTM5, EME1, RASL11B, TDRD10, TREM1, PRRT4, SSBP3, ARHGEF19, COX5A, NEK6, LYRM9, UBE3C, SLA, OGG1, OXCT1, TFAP2D,
ZNF134, TDP2, COPG1, SLC25A33, CAPN11, ELK1, NSD1, PANK3, BMPR1B, PHKA1, ALDH4A1, CXCL11, MED12L, IFT57, OPRM1, LRRC75A, NFE2L1, SACS, SF3B3, CPNE5, PYCR1, ESPL1, STK32B, LRG1, MINK1,
ETV4, FBXO2, ZBED10P, CEP55, PNRC2, ARPP21, SFPQ, DOK1, OLIG1, PAX7, PCYOX1, TNFSF9, BNC2, SNX9, PDLIM2, SEMA3C, SREBF1, CCL5, SELENON, ZC4H2, PNOC, POC1B, RNASEH2A, ABI2, FOXF2,
TAPBPL, HTR1D, ITGAX, ARHGAP25, HOXA6, MORC3, CACNA2D4, CASTOR1, EIF4EBP1, UBR3, ADGRA2, PPHLN1, PAMR1, TMEM163, TSKU, EGR1, CXCR3, CEACAM19, POLN, KCNJ14, UBXN10, RAB11FIP2, SEPSECS, SFT2D1, DIPK1A,
FOXM1, RRN3, DDTL, CTU1, DCHS2, LRATD1, MYCBP2, MAP2K1, ING1, SLFN11, RAD50, MS4A1, KDELR1, ZMAT4, HECW2, BBIP1, MAPK1, PMM2, DHFR, KRT86, ADAMTSL3, ADRA2A, RBM12B, INPP4A, CLHC1,
ST18, ALPL, UBE2G1, NMT1, RALB, ISX, PXN, CCDC68, RHOC, MBOAT7, FAM228B, ENPEP, HFE, LUZP1, FEV, HOXB7, CLDND1, TNNI3K, NCR3LG1, CD1E, ALDH18A1, PCM1, PPP1R2, CASP2, PEX10,
SUFU, DEUP1, SIPA1L3, WDR46, NCALD, ELK4, OR9Q2, COL4A3, AIF1L, MAPKBP1, MAT2A, TBP, ANKRD13B, RPS6KC1, POGLUT1, CYBRD1, STRN4, UVSSA, CEP170, POPDC3, CDC42EP1, CORIN, SLC41A1, CDC42BPB, KRT82,
F11R, FPGT-TNNI3K, ZFX, TFE3, JUP, DNAJC21, SAMD5, SLC66A2, ZIC4, RNF39, KCMF1, HHIPL1, HDAC8, TVP23C-CDRT4, TTL, RFWD3, KRTAP2-3, DKK3, HAO1, TGIF2, CAPN6, CXCL13, LINC01587, UNC5B, TMEM43,
DDIAS, CLEC17A, B4GALNT1, ZNF18, MTMR3, MAML2, GATD1, NHP2, PIK3CA, CXorf38, STAM2, MTSS1, CCDC186, ARPP19, SSH1, STUM, POU2F2, TOX4, ASIC2, IMPA1, HCLS1, ZNF280B, NKD1, ADAMTS14, VPS26A,
ACAP2, PARD3B, DIMT1, KERA, BAG4, NAPRT, RNF141, PTBP3, WBP2NL, PEX11B, AKIRIN1, TMEM80, AS3MT, KDM5B, SWAP70, HMBOX1, PIP4K2B, KCNH4, NPL, SLC37A2, PRKACA, MSI2, MFSD11, GPX1, RNF2,
TM9SF4, SEMA4G, RNF170, CEND1, TTC21A, CNP, MTHFD1, PATL1, SMIM7, SLC2A3, OPTC, KCNT2, CWF19L2, FAM218A, TMED4, RAB24, TRIM61, TTC3, FOXD2, RFX7, FAM157B, DNAH5, KCNMA1, CTSK, HOXA1,
PGRMC2, SIRT5, LHX3, FGF14, HACD3, B3GAT1, RARB, FAM157A, ATP6V1G1, CLLU1, UTP25, TMEM217, OTUB1, MARF1, CXCL14, ATG14, ANKRD20A1, TRIM5, CSNK1A1L, CCR9, ANKRD20A4P, SRI, ATP2A3, CRYAB, TCF21,
POFUT4, NKX3-1, PGF, AK2, PRDM1, STEAP4, VEGFD, CCDC15, BCDIN3D, PDE12, OAS3, WDR91, ALDH3A2, KLK3, VWCE, ENO2, GSK3B, ANKRD20A2P, WIPF2, MMS22L, SGTB, MAPK6, USP13, OR12D3, TADA3,
GBP1, POF1B, DTX3L, ZNF792, AK5, DTNA, ZNF644, FUBP1, MYCL, ZMYM4, GBA2, SERPINB8, ZNF691, LARGE1, NRG2, LINC02902, RELL1, MAP3K19, MTRF1, PTPN2, CTTN, CIRSR, TESMIN, DNAJC16, ASTN1,
FAM222B, ADNP2, FOXN3, ADGRA3, RGS5, TMED7-TICAM2, EXOC8, KCNH3, UBE2L6, SPAG9, NADK2, ERGIC1, GNPDA1, CNPY2, HNRNPA2B1, BCAR3, N4BP2L2, MFAP2, WDFY1, PA2G4, CAPZA2, DIPK1B, TICAM2, MS4A4A, DDX47,
MYPN, SELENOP, CSKMT, RAB39A, USP24, SARS2, BICD2, ARFGEF3, RELL2, RUFY2, AGPAT4, KDM8, AGGF1, FZD3, LYPD6B, RAB1B, DDX19A, MINPP1, TRIM21, INCENP, MDK, MRAP2, KRTAP13-1, PRELID3A, PATL2,
PDE8B, SFT2D3, KRTAP12-1, CRABP1, CD300LD-AS1, PPIP5K1, MMAB, PLEK2, SPRR2G, FKBP7, HYOU1, TEX2, ZNF585B, PHACTR1, ISM1, FLG, RICTOR, NOVA1, RBBP4, GUCA1C, WDR55, CAT, CCL2, ZMAT2, DST,
XAF1, TRIM44, JTB, INSM2, ZNF143, YTHDC1, SSX7, EFHD1, TECRL, FAM186B, PLOD1, TRAM1, ESRRB, PSME3, RFX5, SPATA31D3, NHLRC3, SH2B1, SCYL3, ADORA3, CACNA1D, ILRUN, LYST, MIDN, SUV39H1,
UNC5CL, NECTIN2, CRPPA, KCNIP4, SPATA31A3, SLC35E2A, PSMD9, GPLD1, SPATA31A1, SPATA31A7, IGLON5, TMOD2, AHCYL2, FOXJ2, INKA2, TIA1, FHL5, PKP2, SLC71A1, SPATA31A5, ARF6, COG8, RAD52, MOXD1, KRTAP4-6,
SPATA31D1, SLC35E2B, STEAP3, DNAL1, C1QTNF2, XYLB, GOPC, SLC38A7, RASSF5, G6PC2, GPR37L1, ADAM18, SPATA31A6, MFAP3L, PDF, ARHGEF4, SVIL, KCNN3, KCNN4, IFIT1B, C3orf36, SNED1, B3GNT9, EZR, LRRC25
